Kinase: SNRK (SNF related kinase)
Species: Homo sapiens
Database: KEA3, prePPI library
Content: binding partners predicted by PrePPI

Interacting proteins (332):
MAST1, PPP1R16A, MAP3K21, CAMK1D, STK16, MAST3, MAK, PIK3CA, PIK3R4, WDR11, PPP1R12A, BMPR2, LMTK2, OXSR1, ULK1, NEK3, MAP3K12, HIPK1, CCNB2, STK38L, CRKL, DYRK1A, CHUK, ANKRD54, GABPB1,
STAT5B, PRP4K, PRKCZ, MAST4, HCLS1, FEM1C, KDR, TLK1, ANK2, IBTK, BRSK1, WDR37, ERN1, CDC42BPA, TAOK3, STK11, SP3, CTR9, MAP2K1, WNK2, ANKRD12, PRKAA1, PRKG2, INPP5D, MKNK1,
MASTL, NRBP1, AKT3, MAST2, MAP3K8, NEK11, PRKCD, ULK2, MAP2K5, PKN2, NFKBID, PRKD2, STK25, PTK6, GSK3A, RPS6KA1, CSNK1D, NOTCH4, DAPK2, FYN, ABI1, KAT6A, GNAI3, LATS1, PRKAB1,
GNAS, CCNY, NIM1K, RPS6KA4, FLT3, KALRN, LATS2, GNAI2, UHMK1, TSSK6, CDK11B, SIK1, MELK, PIM3, SGK2, MYO3A, KIT, PRKX, MAP4K3, ANKRD50, CSNK2A1, SLK, PSKH1, MAP4K2, GRK2,
HIRA, MAP3K4, GNB1, TRIB3, MAP3K5, GRK3, MAP3K2, PRKCE, CDK8, IKBKB, CAMKK2, TLK2, APC, PRKAR2A, PRKAR2B, ATM, TANC1, NEK8, RAF1, PRKCH, RPS6KA5, DDR2, HHEX, RIPK1, STK38,
ASB7, ERN2, NFKBIA, TRAF6, NEK7, ANKRD44, MARK3, CDC42, CAMK2A, RB1, STK4, RBL2, PRKAG2, FLT1, STAT5A, SIK3, ESYT2, CAPRIN1, TNNI3K, DAPK1, AURKA, TGFBR1, ANKRA2, AKT1, CAMK2G,
RIOK3, PEAK1, PAK3, STK32B, NUAK1, PLK5, GRK5, PAK2, PKNOX1, ANKHD1, PRKAR1A, TSSK2, ASB8, RIPK2, PLK2, NRK, RPS6KB2, KMT2E, OBSCN, RNASEL, EIF2AK4, MARK4, PDPK2P, PHIP, NOTCH2,
TAOK2, WDR48, NEK1, CASP8, GRK6, RPS6KA2, RPS6KA3, ANKRD28, MAPK6, STK24, PNCK, ANKFY1, BRAF, MAP3K3, CDK6, CCNL2, MAP3K7, CTNNB1, DSTYK, CDK13, AKT2, KIDINS220, HIPK3, ACAP2, DAPK3,
SCYL1, CSNK1E, HACE1, TSSK4, DYRK3, MAP3K13, CAMK1, PLK3, MAP4K1, ACVR2A, MADD, PRKACB, SOCS5, CAMK2D, CLK4, CDKL2, AAK1, CD28, MARK1, CILK1, JAK1, FEM1B, CSNK2A3, RPS6KA6, SGK3,
MAPKAPK2, RPS6KB1, RIPK3, CDKL3, DCLK1, SRPK2, PPP1R16B, MALT1, NEK10, GAB2, STK35, PRKAR1B, PRKCA, AMHR2, STAT6, TRIO, PXK, NEK9, TRIB2, NEK6, SPEG, SGK1, PAK1, CDC42BPB, SCYL2,
PRKACA, CHEK1, GSK3B, TGFBR2, SIK2, MYLK, PSKH2, LIMK2, NEK4, LYN, TNKS, KMT2A, NLK, PRKG1, MAP4K5, LRRK1, MINK1, IRAK2, PRKCQ, CAMKK1, STK40, BCL3, PHKG1, NTRK2, VRK1,
PKN1, CDK17, TNKS2, GABPB2, ILK, ACVR1B, CSNK1G3, TAOK1, STK17B, ROCK1, ROCK2, STK17A, PRKD1, GLS, ADAMTS12, MAPK1, MAP4K4, MAP2K7, RPS6KC1, HUNK, PRKAA2, CDC42BPG, MAP3K1, JAK2, JUN,
XPO1, GNB4, MYLK2, CCND3, CSNK1A1, GNAQ, PRKAB2, HIPK2, TNIK, NUAK2, CCND2, ABL1, UBR2, ANKIB1, PRKCB, TRIB1, PRKCI, DCLK3, DCLK2, PPFIA1, CDK10, CCNI, CDK11A, PRKD3, STK32C,
PKN3, GRK4, MAPK9, PDPK1, MARK2, TSSK1B, STK39
